Organism: Macaca mulatta
Source: Gene Ontology annotations
Aspect: biological process
Evidence codes: IEA electronic annotation

Genes annotated directly (2):
- GLI3 (GLI family zinc finger 3): involved in, IEA
- IHH (Indian hedgehog signaling molecule): involved in, IEA

Further genes annotated to more specific terms (17):
ANXA1, ASCL2, CBFB, CD69, FOXP3, IL2, LOXL3, RC3H1, RC3H2, RUNX3, SMAD7, SOCS1, SOCS5, STAT5A, TBX21, ZBTB7B, ZC3H12A

GO term: negative regulation of alpha-beta T cell differentiation
Any process that stops, prevents, or reduces the frequency, rate or extent of alpha-beta T cell differentiation.
Identifier: GO:0046639
Synonyms: down regulation of alpha-beta T cell differentiation; down-regulation of alpha-beta T cell differentiation; downregulation of alpha-beta T cell differentiation; negative regulation of alpha-beta T lymphocyte differentiation; negative regulation of alpha-beta T-cell differentiation; negative regulation of alpha-beta T-lymphocyte differentiation
Parent terms: is a negative regulation of T cell differentiation; is a negative regulation of alpha-beta T cell activation; is a regulation of alpha-beta T cell differentiation
Regulates: negatively regulates alpha-beta T cell differentiation
Child terms with annotated genes: negative regulation of CD4-positive, alpha-beta T cell differentiation (15); negative regulation of CD8-positive, alpha-beta T cell differentiation (2)
